Organism: Mus musculus
Source: Gene Ontology annotations
Aspect: biological process
Evidence codes: IBA biological aspect of ancestor; IDA direct assay; IEA electronic annotation; ISO sequence orthology

Genes annotated directly (7):
- Csf2rb (colony stimulating factor 2 receptor, beta, low-affinity (granulocyte-macrophage)): acts upstream of or within, ISO | involved in, IBA; ISO
- Csf2rb2 (colony stimulating factor 2 receptor, beta 2, low-affinity (granulocyte-macrophage)): acts upstream of or within, ISO | involved in, IBA; ISO
- Il5 (interleukin 5): acts upstream of or within, ISO | involved in, IDA PMID:7749983; IBA; IEA; ISO
- Il5ra (interleukin 5 receptor, alpha): acts upstream of or within, ISO | involved in, IEA; ISO
- Jak2 (Janus kinase 2): involved in, IEA; ISO
- Lyn (Lyn proto-oncogene, Src family tyrosine kinase): involved in, ISO
- Stat5a (signal transducer and activator of transcription 5A): involved in, IEA; ISO

GO term: interleukin-5-mediated signaling pathway
The series of molecular signals initiated by interleukin-5 binding to its receptor on the surface of a cell, and ending with the regulation of a downstream cellular process, e.g. transcription.
Identifier: GO:0038043
Synonyms: IL-5-mediated signaling pathway; interleukin-5-mediated signalling pathway
Parent terms: is a cytokine-mediated signaling pathway
